# NDUFA6-AS1

Organism: Homo sapiens
Source: miEAA, NPInter precursor

microRNAs (2):
hsa-mir-107, hsa-mir-6838
